peripheral nerve sheath neoplasm
Caenorhabditis elegans, Alliance of Genome Resources disease annotations

A peripheral nervous system neoplasm that is located in the connective tissue surrounding nerves.

Identifier: DOID:3193
Synonyms: neoplasm of the nerve sheath; nerve sheath tumour
Parent terms: is a peripheral nervous system neoplasm; is a Nerve Sheath Neoplasms
Child terms with annotated genes: malignant peripheral nerve sheath tumor (1); neurofibroma (7)
Evidence codes: IEA electronic annotation

Associated genes (2):
- wts-1 (Serine/threonine-protein kinase WARTS homolog): implicated via orthology, IEA based on lats2 (Dre)
- T24D5.4 (non-specific serine/threonine protein kinase): implicated via orthology, IEA based on lats2 (Dre)

Further genes annotated to more specific terms (8):
- ndk-1 (Nucleoside diphosphate kinase)
- coq-6 (Ubiquinone biosynthesis monooxygenase COQ6, mitochondrial)
- snfc-5 (SWI/SNF Subunit INI1 DNA binding domain-containing protein)
- F59F5.3 (Protein kinase domain-containing protein)
- mdl-1 (Mad-like protein 1)
- jmjd-2 (Lysine-specific demethylase 4)
- nfm-1 (FERM domain-containing protein)
- gap-1 (C2 domain-containing protein;GTPase Activating Protein family;Ras GTPase-activating protein gap-1)
